microRNA set: Crhr1
Species: Mus musculus
Database: miEAA, miRTarBase mature

microRNAs (1):
- mmu-miR-24-3p
